# Myopia

Organism: Homo sapiens
Source: Harmonizome dataset ClinVar Gene-Phenotype Associations 2025
Set type: phenotype
Association: gene-phenotype associations by crowd-sourced curation
Measurement: genetic association by literature curation

A refractive error in which rays of light entering the EYE parallel to the optic axis are brought to a focus in front of the RETINA when accommodation (ACCOMMODATION, OCULAR) is relaxed. This results from an overly curved CORNEA or from the eyeball being too long from front to back. It is also called nearsightedness. (Experimental Factor Ontology, EFO_0003927)

Genes (12):
PTCH1 PRIMPOL ZNF644 COL2A1 SLC39A5 P4HA2 CPSF1 SLC25A4 TYR SCO2 P3H2 NCAPH2

Link: http://www.omim.org/entry/PS109400
